# cold acclimation

Organism: Sus scrofa
Source: Gene Ontology annotations
Aspect: biological process
Evidence codes: IEA electronic annotation

Any process that increases freezing tolerance of an organism in response to low, nonfreezing temperatures.

Genes annotated directly (1):
- SAXO1 (stabilizer of axonemal microtubules 1): involved in, IEA

Identifier: GO:0009631
Parent terms: is a response to cold
